Organism: Homo sapiens
Source: DSigDB
Evidence: text mining of abstracts

Genes named with it (2):
- ACOX2 (acyl-CoA oxidase 2): PMID 22057335, 23305910, 20091066, 19761443, 19761443, 22865385
- NDUFA5 (NADH:ubiquinone oxidoreductase subunit A5): PMID 22558426, 24025762, 20213636, 22071286, 23568047, 24251099

Compound: DOTRIACONTANE
